Gene list: PMC10359400-41598 2023 38762 MOESM1 ESM.xlsx-upregulated HPMEC-List Of Top 20 Genes Up-Regulated By high-NMN In Poly I C -Induced HPMEC
Species: Homo sapiens
Database: Enrichr library Rummagene signatures
Study: PMC10359400
Set type: gene sets mined from supplementary tables of open-access papers
Resource: https://rummagene.com/

Labelled up (19):
- ABI3BP (ABI family member 3 binding protein)
- ACTA2 (actin alpha 2, smooth muscle)
- AK4 (adenylate kinase 4)
- AK4P3 (adenylate kinase 4 pseudogene 3)
- APLN (apelin)
- BCAM (basal cell adhesion molecule (Lutheran blood group))
- GSTM3 (glutathione S-transferase mu 3)
- NQO1 (NAD(P)H quinone dehydrogenase 1)
- PAMR1 (peptidase domain containing associated with muscle regeneration 1)
- PIR (pirin)
- PPARA (peroxisome proliferator activated receptor alpha)
- SLC6A6 (solute carrier family 6 member 6)
- SLC7A11 (solute carrier family 7 member 11)
- THBS2 (thrombospondin 2)
- THSD4 (thrombospondin type 1 domain containing 4)
- TMEM132B (transmembrane protein 132B)
- TXNRD1 (thioredoxin reductase 1)
- WNK4 (WNK lysine deficient protein kinase 4)
- ZBTB16 (zinc finger and BTB domain containing 16)
